InterPro Predicted Protein Domain Annotations
Organism: Homo sapiens
Source: Harmonizome
Protein domains predicted for gene products based on sequence similarity to known domain signatures

Peptidyl-tRNA hydrolase II domain: PTRH2, PTRHD1
Leucine-rich repeat-containing protein 4: LRRC4
Leukemia inhibitory factor: LIF
Nitrophenylphosphatase-like domain: HDHD2, LHPP, PDXP, PGP
Ribosomal protein S7 domain: MRPS7, RPS5
Glucose-methanol-choline oxidoreductase, C-terminal: CHDH
Sphingomyelin phosphodiesterase 4: SMPD4
Pirin, C-terminal domain: PIR
Glucosamine-6-phosphate isomerase, conserved site: GNPDA1, GNPDA2
Probable ATP-dependent RNA helicase DDX11/DDX12: DDX11
Origin recognition complex, subunit 6, metazoa/plant: ORC6
26S proteasome complex ubiquitin receptor, subunit Rpn13: ADRM1
DWNN domain: RBBP6
Gamma-aminobutyric-acid A receptor, beta subunit: GABRB1, GABRB2, GABRB3
Orexin receptor family: HCRTR1, HCRTR2
Ribosomal protein S5, C-terminal: MRPS5, RPS2
TFIIH p62 subunit, N-terminal: GTF2H1
Protein-tyrosine sulfotransferase: TPST1, TPST2
Chromodomain-helicase-DNA-binding protein 5: CHD5
Autophagy-related protein 1010: ATG101
Phosphoglucose isomerase, conserved site: GPI
Polysaccharide deacetylase: YDJC
Phosphatidylinositol N-acetylglucosaminyltransferase subunit C: PIGC
DNA polymerase beta, thumb domain: DNTT, POLB, POLL, POLM
Glutamyl-tRNA synthetase, archaeal/eukaryotic cytosolic: EPRS1
Hyaluronan synthase 3: HAS3
tRNA-splicing endonuclease, SEN34 subunit: TSEN34
GPCR, family 2, vasoactive intestinal peptide receptor: VIPR1, VIPR2
Single alpha-helix domain: UQCR11
GTP cyclohydrolase I, conserved site: GCH1
